Organism: Mus musculus
Source: miEAA, miRPathDB GO Biological process mature

microRNAs (7):
mmu-miR-697, mmu-miR-378b, mmu-miR-1936, mmu-miR-2861, mmu-miR-463-3p, mmu-miR-151-3p, mmu-miR-151-5p

microRNA set: carbohydrate metabolic process
